Organism: Homo sapiens
Source: Harmonizome dataset GO Biological Process Annotations 2025
Set type: biological process
Association: gene-biological process associations from curated gene annotations
Measurement: association by literature curation

Genes (20):
- ACSL3 (acyl-CoA synthetase long chain family member 3)
- ATP1A2 (ATPase Na+/K+ transporting subunit alpha 2)
- CD36 (CD36 molecule (CD36 blood group))
- SLC38A1 (solute carrier family 38 member 1)
- SLC1A3 (solute carrier family 1 member 3)
- SLC1A6 (solute carrier family 1 member 6)
- SLC1A7 (solute carrier family 1 member 7)
- RPS6KB1 (ribosomal protein S6 kinase B1)
- SPX (spexin hormone)
- SLC27A1 (solute carrier family 27 member 1)
- STRA6 (signaling receptor and transporter of retinol STRA6)
- SLC27A6 (solute carrier family 27 member 6)
- SNAP25 (synaptosome associated protein 25)
- SLC29A1 (solute carrier family 29 member 1 (Augustine blood group))
- SLC27A4 (solute carrier family 27 member 4)
- SLC27A5 (solute carrier family 27 member 5)
- SLC29A2 (solute carrier family 29 member 2)
- SLC27A2 (solute carrier family 27 member 2)
- TREM2 (triggering receptor expressed on myeloid cells 2)
- ACSL1 (acyl-CoA synthetase long chain family member 1)

Gene set: import into cell
The directed movement of some substance from outside of a cell into the cytoplasmic compartment. This may occur via transport across the plasma membrane or via endocytosis. (Gene Ontology, GO_0098657)
Link: http://amigo.geneontology.org/amigo/term/GO:0098657
